Disease: autosomal recessive nonsyndromic deafness 1A
Species: Homo sapiens
Database: Rat Genome Database disease ontology annotations
Description: An autosomal recessive nonsyndromic deafness that is characterized by prelingual onset with usually stable hearing loss and has material basis in mutation in the GJB2 gene on chromosome 13q12.
Identifier: DOID:0110475
Synonyms: autosomal recessive deafness 1A; AUTOSOMAL RECESSIVE DEAFNESS TYPE 1A; AUTOSOMAL RECESSIVE NONSYNDROMIC HEARING LOSS 1A; DFNB1A; digenic deafness GJB2/GJB3; digenic deafness GJB2/GJB6
Parent terms: is a autosomal recessive nonsyndromic deafness; is a digenic disease
Evidence codes: EXP inferred from experiment; IAGP association of genotype and phenotype; ISS sequence or structural similarity

Genes annotated directly (3):
- GJB6 (gap junction protein beta 6): EXP from CTD; IAGP from OMIM; IAGP from ClinVar PMID:10471490; 5 more
- GJB2 (gap junction protein beta 2): EXP from CTD; IAGP from ClinVar; IAGP from OMIM; 84 more
- GJB3 (gap junction protein beta 3): EXP from CTD; IAGP from OMIM; IAGP from ClinVar PMID:12791041; 2 more
